Disease: familial erythrocytosis 3
Species: Rattus norvegicus
Database: Rat Genome Database disease ontology annotations
Description: A primary polycythemia that has material basis in heterozygous mutation in the EGLN1 gene on chromosome 1q42.
Identifier: DOID:0080338
Synonyms: ECYT3; EGLN1-RELATED CONDITION; GLRA2-RELATED CONDITION
Parent terms: is a autosomal dominant disease; is a primary polycythemia
Evidence codes: ISO sequence orthology

Genes annotated directly (3):
- Egln1 (egl-9 family hypoxia-inducible factor 1): ISO from CTD; ISO from OMIM; ISO from ClinVar PMID:16407130
- Epas1 (endothelial PAS domain protein 1): ISO from ClinVar PMID:25741868
- Glra2 (glycine receptor, alpha 2): ISO from ClinVar
